# abnormal shape of the frontal region

Organism: Homo sapiens
Source: Harmonizome dataset HPO Gene-Disease Associations
Set type: phenotype
Association: gene-phenotype associations by mapping disease genes to disease phenotypes
Measurement: association by data aggregation

An abnormal shape of the frontal part of the head. (Human Phenotype Ontology, HP_0011218)

Genes (213):
CREBBP, SUFU, OFD1, PDHA1, FANCD2, CEP57, CTSK, BRWD3, PITX2, PRDM16, GPC6, PPM1B, FANCF, FGFR2, KIF22, ADK, FGFR1, SOX2, PIK3CA, H19, FANCB, ITCH, DSE, WDR35, AMACR,
BRIP1, BRCA2, TCOF1, PTEN, BUB1, FOXC1, PIK3R1, ROR2, HRAS, CUL7, MBTPS2, FLNB, HBA1, PTCH1, PALB2, SOST, IFT80, MID1, RPS6KA3, FANCE, PEX7, KCNJ1, CLCN7, ALX4, LIFR,
FANCI, POLR1D, GNE, HSD17B4, FBN2, SLC34A3, NFKBIA, MOCS2, ANTXR1, EDA, NSD2, CCDC22, ERF, SNX10, TCF12, COL10A1, RAD51C, BRAF, B3GAT3, TWIST1, NSD1, POU1F1, WASHC5, STAT3, DHCR24,
COL11A1, PHEX, GK, ALPL, GLB1, MAN2B1, IKBKG, FNBP4, COL2A1, MSX2, TRIM37, RAI1, PREPL, PEX5, TBCE, MMP14, SLC3A1, KRAS, MEGF8, GABRD, PLA2G6, FAM111A, MMP2, CYP2R1, YWHAE,
HDAC4, ERCC4, CRPPA, FMR1, INPPL1, PIGL, CHRNA7, TGFB1, EBP, HMGA2, OCRL, GCDH, ACOX1, ALDH18A1, LETM1, EDARADD, PIK3R2, PTH1R, RUNX2, SKI, EFNB1, CDKN1C, VDR, CCDC8, FGFR3,
C12orf57, FANCA, PTDSS1, FH, ARX, BUB1B, FLNA, HBA2, MAP2K1, TRPS1, ANKRD11, DYNC2H1, SETBP1, GLI3, PTHLH, AMER1, SLC26A2, DYNC2I2, KCNAB2, POR, NFIX, FANCG, FANCC, LEMD3, FUCA1,
OPHN1, TBX4, TRPV4, EDAR, SATB2, NELFA, PAFAH1B1, TCIRG1, MED12, TBX2, COL1A2, TRAF6, DDR2, IFT122, MAP2K2, MBD5, CTNS, KPTN, UPF3B, HDAC6, SLX4, COL1A1, ATIC, RMRP, TRIP11,
CYP27B1, LRP4, ATP6V0A2, D2HGDH, WDR19, DLX3, LBR, WNT5A, DYNC2I1, SKIC3, MPST, POLR1C, BUB3, RECQL4, AIP, DDX59, GNS, SMOC1, OBSL1, FANCM, IDUA, NEU1, KIF7, ORC1, MOCS1,
B3GLCT, PTCH2, CAMKMT, SEC23A, FLII, TMEM216, PYCR1, FANCL, EDA2R, IFT43, HOXD13, NPR2, FBN1

Link: http://compbio.charite.de/hpoweb/showterm?id=HP:0011218
